Organism: Gallus gallus
Source: Gene Ontology annotations
Aspect: biological process
Evidence codes: IBA biological aspect of ancestor; IEA electronic annotation

Genes annotated directly (1):
- SLC33A1 (solute carrier family 33 member 1): involved in, IEA; IBA

GO term: acetyl-CoA transmembrane transport
The process in which acetyl-CoA is transported across a membrane. Acetyl-CoA is a derivative of coenzyme A in which the sulfhydryl group is acetylated; it is a metabolite derived from several pathways (e.g. glycolysis, fatty acid oxidation, amino-acid catabolism) and is further metabolized by the tricarboxylic acid cycle. It is a key intermediate in lipid and terpenoid biosynthesis.
Identifier: GO:0035348
Synonyms: acetyl-CoA membrane transport
Parent terms: is a acetyl-CoA transport; is a purine-containing compound transmembrane transport
